Pathway: Formation of the ternary complex, and subsequently, the 43S complex
Species: Rattus norvegicus
Database: Reactome, Enrichment Map gene sets
Identifier: R-RNO-72695.1
Note: members projected from human orthologs

Genes (53):
Rps10, Rps29, Fau, Rps2, Eif3h, Rps8, Rps15, Eif3e, Rps28, Rps17, Eif3i, Rps13, Rpsa, Rps26, Rps23, Rps19, Eif3k, Rps26-ps13, Eif2s3, Eif3l, Eif2s1, Rps21, Rps27, Eif3g, Rps3,
Eif3d, AABR07029195.1, Rps11, Rps18, Rps27a, Rps14, Rps4x, Rps25, Eif3j, Rps24, Rps9, Eif3f, Eif2s2, Eif3a, Eif3m, Rps15a, Rps3a, Rps4x-ps13, Eif3b, Rps12l8, Rps7, Eif3c, Rps20, Rps27l, Rps5,
Rps6, Eif1a, Rps16
